extracellular transport (GO:0006858)
Homo sapiens, miEAA, GO Annotations indirect mature

microRNAs (43):
hsa-let-7a-5p, hsa-miR-106a-5p, hsa-miR-106b-5p, hsa-miR-1185-5p, hsa-miR-1237-5p, hsa-miR-1268a, hsa-miR-1268b, hsa-miR-130b-3p, hsa-miR-17-5p, hsa-miR-181a-5p, hsa-miR-181b-5p, hsa-miR-181c-5p, hsa-miR-181d-5p, hsa-miR-20a-5p, hsa-miR-20b-5p, hsa-miR-23b-3p, hsa-miR-26a-5p, hsa-miR-326, hsa-miR-328-5p, hsa-miR-331-3p, hsa-miR-33a-5p, hsa-miR-3679-5p, hsa-miR-4488, hsa-miR-4676-5p, hsa-miR-4697-5p,
hsa-miR-4731-5p, hsa-miR-4797-5p, hsa-miR-519a-3p, hsa-miR-519b-3p, hsa-miR-519c-3p, hsa-miR-519d-3p, hsa-miR-526b-3p, hsa-miR-548e-5p, hsa-miR-575, hsa-miR-615-3p, hsa-miR-637, hsa-miR-6795-5p, hsa-miR-6847-5p, hsa-miR-6853-5p, hsa-miR-6885-5p, hsa-miR-6887-5p, hsa-miR-7109-5p, hsa-miR-93-5p
